distal arthrogryposis type 2B1
Xenopus tropicalis, Alliance of Genome Resources disease annotations

A distal arthrogryposis type 2B that has material basis in heterozygous mutation in the TNNI2 gene on chromosome 11p15.5.

Identifier: DOID:0111600
Synonyms: DA2B1; TNNI2-related condition
Parent terms: is a autosomal dominant disease; is a distal arthrogryposis type 2B
Evidence codes: IEA electronic annotation

Associated genes (1):
- tnni2 (troponin I2, fast skeletal type): implicated via orthology, IEA based on TNNI2 (Hsa)
